# negative regulation of thymocyte apoptotic process

Organism: Homo sapiens
Source: Gene Ontology annotations
Aspect: biological process
Evidence codes: IBA biological aspect of ancestor; IMP mutant phenotype; ISS sequence or structural similarity

Any process that stops, prevents, or reduces the frequency, rate or extent of thymocyte death by apoptotic process.

Genes annotated directly (4):
- BMP4 (bone morphogenetic protein 4): involved in, IMP PMID:12421925
- JAK3 (Janus kinase 3): involved in, ISS
- PTCRA (pre T cell antigen receptor alpha): involved in, IBA
- RORC (RAR related orphan receptor C): involved in, ISS

Identifier: GO:0070244
Synonyms: down regulation of thymocyte apoptosis; down-regulation of thymocyte apoptosis; downregulation of thymocyte apoptosis
Parent terms: is a negative regulation of T cell apoptotic process; is a regulation of thymocyte apoptotic process
Regulates: negatively regulates thymocyte apoptotic process
